Organism: Homo sapiens
Source: Enrichr library BioPlex 2017
Set type: proteins that physically interact with the named protein or belong to its complex
Resource: http://bioplex.hms.harvard.edu/

Genes (11):
AARSD1, ALOX5, CHEK1, MIDN, MLF1, NAGK, PLK1, SIX1, SIX2, TFDP3, WDFY2

Gene list: ERCC6L
